GO term: lipid droplet
Species: Xenopus laevis
Database: Gene Ontology annotations
Description: An intracellular non-membrane-bounded organelle comprising a matrix of coalesced lipids surrounded by a phospholipid monolayer. May include associated proteins.
Identifier: GO:0005811
Synonyms: adiposome; lipid body; lipid particle
Parent terms: is a intracellular membraneless organelle
Aspect: cellular component
Evidence codes: IEA electronic annotation; ISS sequence or structural similarity

Genes annotated directly: located in, IEA (39):
abhd5.L, abhd5.S, aifm2.S, apob.L, apob.S, cidea.S, dgat2.S, dhrsx.L, dlc1.L, faf2.L, faf2.S, hsd17b11.L, hsd17b13.L, ldah.L, lipe.L, lipe.S, lss.S, nsdhl.L, nsdhl.S, pisd.L, pisd.S, pisdl.L, plin1.L, plin2.L, plin2.S,
plin3.L, plin3.S, rab18.S, rsad2.L, rsad2.S, smpd1.L, spart.L, stard13.L, stard13.S, taok3.L, taok3.S, traf6.L, traf6.S, zfyve1.L

Genes annotated directly: located in, ISS; IEA (4):
- aup1.S (AUP1, lipid droplet regulating VLDL assembly factor S homeolog)
- dgat2.L (diacylglycerol O-acyltransferase 2 L homeolog)
- ldaf1.L (lipid droplet assembly factor 1 L homeolog)
- ldaf1.S (lipid droplet assembly factor 1 S homeolog)
